# XKR6

Organism: Homo sapiens
Source: miEAA, miRTarBase mature

microRNAs (23):
hsa-miR-122-5p, hsa-miR-1277-5p, hsa-miR-190a-3p, hsa-miR-218-5p, hsa-miR-3198, hsa-miR-335-5p, hsa-miR-3924, hsa-miR-4309, hsa-miR-4455, hsa-miR-4795-3p, hsa-miR-5011-5p, hsa-miR-504-3p, hsa-miR-548ae-3p, hsa-miR-548ah-3p, hsa-miR-548aj-3p, hsa-miR-548am-3p, hsa-miR-548aq-3p, hsa-miR-548j-3p, hsa-miR-548x-3p, hsa-miR-5582-3p, hsa-miR-6074, hsa-miR-6083, hsa-miR-7850-5p
